Organism: Rattus norvegicus
Source: Alliance of Genome Resources disease annotations
Evidence codes: IEA electronic annotation

Associated genes (8):
- Btk (Bruton tyrosine kinase): implicated via orthology, IEA based on BTK (Hsa)
- Ccdc50 (coiled-coil domain containing 50): implicated via orthology, IEA based on CCDC50 (Hsa)
- Ccnd1 (cyclin D1): marker via orthology, IEA based on CCND1 (Hsa)
- Ccnd2 (cyclin D2): implicated via orthology, IEA based on Ccnd2 (Mmu)
- Cd79b (CD79b molecule): marker via orthology, IEA based on CD79B (Hsa)
- Pramef12 (PRAME family member 12): marker via orthology, IEA based on PRAME (Hsa)
- Pramex1 (PRAME like, X-linked 1): marker via orthology, IEA based on PRAME (Hsa)
- Tnfrsf10b (TNF receptor superfamily member 10b): implicated via orthology, IEA based on TNFRSF10A (Hsa)

Disease: mantle cell lymphoma
A B-cell lymphocytic neoplasm due to CD5 positive antigen-naive pregerminal center B-cell within the mantle zone that surrounds normal germinal center follicles.
Identifier: DOID:0050746
Synonyms: Centrocytic Small-Cell Lymphoma; centrocytic small-cell lymphomas; Diffuse Lymphocytic Lymphoma, Poorly Differentiated; Lymphoma, Lymphocytic, Diffuse, Intermediate Differentiated; Lymphoma, Lymphocytic, Intermediate; Mantle-Cell Lymphomas
Parent terms: is a B-cell lymphoma
